Organism: Gallus gallus
Source: miRDB v6.0
Method: targets predicted by MirTarget, scored from 50 to 100; a score above 80 is most likely real

Predicted targets, score 80 to 90 (3):
FBXO45 SIGIRR WHRN

Transcript models since retired from RefSeq, score 80 or more (1):
- XM_015286202

microRNA: gga-miR-7477-3p
